M.vlpaaapa
Caenorhabditis elegans, Alliance of Genome Resources curated wild-type expression

Vulval muscle 2, of lineage M.vlpaaapa.

Identifier: WBbt:0004855
Parent terms: is a vm2

Genes expressed here (3):
- fbxl-4 (F-box domain-containing protein): (Nematoda Life Stage, in situ reporter) PMID:11997343
- mls-1 (T-box transcription factor mls-1): (Nematoda Life Stage, in situ reporter) PMID:11799068
- unc-53 (Adapter protein unc-53;Calponin-homology (CH) domain-containing protein): (Nematoda Life Stage, in situ reporter) PMID:12091307
